Organism: Homo sapiens
Source: miEAA, miRWalk GO mature

microRNAs (12):
- hsa-miR-101-5p
- hsa-miR-128-3p
- hsa-miR-132-3p
- hsa-miR-16-5p
- hsa-miR-183-5p
- hsa-miR-186-5p
- hsa-miR-192-5p
- hsa-miR-193b-3p
- hsa-miR-215-5p
- hsa-miR-26b-5p
- hsa-miR-32-5p
- hsa-miR-34a-5p

microRNA set: GO0033153 t cell receptor v d j recombination
